Organism: Mus musculus
Source: DIANA-TarBase v9

Targets supported by HITS-CLIP (206):
Abca2, Abcc1, Abce1, Abhd17c, Acvr1, Adam17, Adipor1, Afg1l, Agfg1, Ahdc1, Akt3, Ap3b1, Apob, Arhgdib, Arhgef12, Arid3a, Arl14ep, Arpc2, Atl3, Atp2b1, Atp6ap1, Atxn1, Atxn2, Atxn7, Baz2a,
Bcl9l, Bzw2, Cabin1, Camsap3, Capza2, Capzb, Carm1, Cav2, Ccne2, Ccnt2, Cd81, Cdk14, Cdk17, Celf2, Cers5, Chd1, Chd4, Chd7, Cnbp, Col1a2, Col3a1, Col4a2, Cpeb4, Crlf1, Csnk1g1,
Csnk2a1, Csnk2a1-ps3, Cul3, Cux1, Dcbld2, Dctn1, Ddx17, Ddx23, Dld, Dlst, Dnajc14, Dock10, Dpy19l1, Dsp, Dst, Dstyk, Edc4, Efhd2, Eif5b, Elmod3, Evi5, Ext1, Fam91a1, Fancb, Fbn1,
Fgfr3, Fhl1, Fn1, Foxo3, Gadd45a, Gak, Ggnbp2, Gm49380, Golga1, Gpr107, Grhpr, Gstk1, Hdlbp, Hmgcs2, Hpn, Huwe1, Igfbp4, Igsf3, Itsn2, Jag1, Kat6a, Kif5c, Klhl31, Kmt2a, Kpna6,
Kremen1, Kyat3, Lamb1, Lifr, Ltbp1, Luzp1, Matr3, Mbtps2, Megf10, Metrnl, Mff, Mfn1, Mideas, Mov10, Mpeg1, Mthfd1, Myo1g, Nckap1, Nf1, Nfe2l2, Nmt1, Notch1, Notch2, Nploc4, Nsd1,
Nucks1, Otud1, Pam, Pcdh19, Pcf11, Pcyox1, Pdha1, Pdhb, Pgrmc2, Pigg, Pign, Pik3ca, Pkn2, Plec, Plxnb2, Pou2f1, Ppil4, Ppp2r3a, Prmt2ip, Prr12, Pzp2, Qars1, Rab31, Rab5if, Rab6a,
Rad54l2, Rbm20, Rc3h1, Recql5, Rere, Rlim, Rnf213, Rrm2, Samd8, Scamp3, Septin11, Sertad2, Sesn1, Sf3b4, Sgpl1, Slc20a1, Slc25a1, Slc35g1, Slc44a1, Sltm, Snx5, Srcap, Steap4, Stradb, Stx16,
Supv3l1, Surf6, Taok1, Tgif1, Tnc, Tnrc6a, Tor1b, Trp53inp1, Tsc22d2, Ttc3, Twf1, Ube3c, Ubr5, Usp34, Usp7, Usp9x, Utrn, Vars1, Vdac3, Vps13d, Vps37a, Washc3, Wdr26, Wdr7, Zbtb38,
Zcchc14, Zfp276, Zfp384, Zfp462, Zfp703, Zfp740

Targets supported by qCLASH (4):
- Paip1 (polyadenylate binding protein-interacting protein 1)
- Gmps (guanine monophosphate synthetase)
- Eef2 (eukaryotic translation elongation factor 2)
- Ndufa6 (NADH:ubiquinone oxidoreductase subunit A6)

microRNA: mmu-miR-362-5p
